# PMC4791758-13046 2016 317 MOESM2 ESM.xlsx-GSE16515 down-Symbol

Organism: Homo sapiens
Source: Enrichr library Rummagene signatures
Set type: gene sets mined from supplementary tables of open-access papers
Resource: https://rummagene.com/

Labelled down (466):
A1CF, AASS, ABAT, ABCA5, ABCA8, ABCC6, ACACB, ACADL, ACADSB, ACAT1, ACSM3, ADAMTSL3, ADCY1, ADH1A, ADH1B, ADH1C, ADHFE1, AKAP7, ALB, ALDH1A1, ALDH1L2, ALDH6A1, ALKAL2, ANGPT1, ANGPTL1,
ANO5, ANPEP, AOX1, APLP1, APOBEC2, APOH, APOLD1, AQP1, AQP8, ARHGDIG, ARHGEF26, ASB9, ASTN2, ATP1A2, ATP8A1, AZGP1, B3GALNT2, BACE1, BBIP1, BCL11A, BEX1, BEX2, BNIP3, BTD, BTG2,
C2CD4B, C5, C6, C7, CA4, CACNB2, CADPS, CAMK1D, CAMK2N2, CAVIN2, CBFA2T3, CBLN4, CBS, CCDC110, CCDC141, CCDC69, CD36, CDO1, CEBPD, CEL, CELA2A, CELA2B, CELA3A, CELA3B, CERS4,
CFAP70, CFAP73, CFAP91, CFTR, CHAC1, CHGA, CHRDL1, CHRM3, CHST9, CIRBP, CLDN3, CLPS, CLTRN, CLU, CNKSR2, COCH, COL4A3, COLEC11, COMTD1, COQ8A, CPA2, CPA3, CRAT, CRELD2, CRH,
CTH, CTNND2, CTRB1, CTRB2, CTRC, CTRL, CTTNBP2, CUZD1, CXCL12, CYB561D1, CYB5A, CYP2E1, CYP39A1, CYP4V2, CYS1, DAPL1, DCDC2, DCLK1, DDC, DERL3, DHRS2, DLK1, DMD, DNAJB9, DNASE1,
DPEP1, DPP10, DPT, DTNA, DZIP1, ECHDC3, ECI2, ECRG4, EDNRB, EEF1A1, EEF1A1P5, EGF, ELAPOR1, ELL2, ELOVL2, ENPP1, ENTPD3, EPB41L4B, EPHX1, EPHX2, EPOR, ERO1B, ERP27, ESRRG, F11,
F8, FAM107A, FAM149A, FBXL16, FGFR1, FGL1, FHL5, FIGN, FKBP11, FKBP5, FLRT2, FOXP2, FREM1, FUT1, FXYD2, FYB2, GALNT16, GAMT, GAS2, GATM, GC, GCAT, GCOM1, GGA2, GGT6,
GKAP1, GLS2, GMNN, GNAS, GNG7, GNMT, GP2, GPAM, GPC3, GPHA2, GPM6A, GPM6B, GPR155, GPT2, GPX3, GRB10, GRB14, GSTA1, GSTA2, GSTA3, GSTA5, GUCY1A2, HEPACAM2, HEYL, HOGA1,
HOMER2, HPN, HS6ST2, HSPB6, IAPP, ID4, IFRD1, IGFBP2, IGFN1, IL22RA1, IMPA2, INSM1, ITGB6, ITIH4, JADE1, KAT2B, KCNAB1, KCNJ16, KCNJ5, KCNJ8, KCNK3, KIF1A, KIRREL2, KLB, KLF15,
KLHDC1, KLHL13, KLK1, KSR1, LEFTY1, LGALS2, LIFR, LMF2, LMO3, LONRF2, LPAR3, LRIG1, LYRM9, LYVE1, MAMDC2, MAN1A1, MAP2, MCOLN3, MEIS1, MGAT4A, MKNK1, MMRN1, MPP7, MST1, MST1L,
MT1X, MT2A, MTERF2, MTUS1, MTUS2, MUC15, MYCL, MYCLP1, MYRIP, MYZAP, NAA16, NANOS1, NEDD4L, NEGR1, NEURL3, NEUROD1, NEXMIF, NFIA, NIBAN1, NPTX2, NPY1R, NR3C2, NR5A2, NRCAM, NRTN,
NTRK2, NUCB2, NUPR1, OGN, OLFM1, P2RX1, P4HB, PACSIN1, PAIP2B, PAK3, PBLD, PBX1, PCDHB4, PCDHB5, PCSK1, PCSK2, PDCD4, PDE3A, PDE3B, PDE8B, PDGFD, PDIA2, PDK4, PDZK1, PDZK1P1,
PEBP4, PEG10, PELI2, PHGDH, PIGL, PIWIL2, PKHD1, PLA2G12A, PLA2G1B, PLAAT5, PLCB1, PLCE1, PLCXD3, PLIN5, PLP1, PLTP, PLXNA2, PNLIPRP1, PNLIPRP2, POLR2M, PON3, PPID, PPP1R1A, PPP2R2D, PRDX4,
PRIMA1, PRKAR2B, PRLR, PROX1, PRSS1, PRSS2, PRSS3, PRSS3P2, PSAT1, PSMD6, PTGER3, PTGER4, PTPRN2, PTPRS, PTX3, PWWP3B, RAB26, RAB3D, RARRES2, RASD1, RASIP1, RBP1, RBPJL, REEP1, REG1A,
REG1B, REG3G, RGN, RHOBTB3, RNASE1, RNF186, RNF212, RORC, RPH3AL, RPL31, RYR2, SATB1, SCAMP5, SCARA5, SCG2, SCG3, SCG5, SCGN, SCN7A, SEC11C, SEL1L, SEMA6A, SEMA6D, SERPINA5, SERPINA6,
SERPINI1, SERPINI2, SETBP1, SFRP1, SFRP5, SFTPC, SFXN2, SGK1, SIDT2, SIGLEC10, SIGLEC11, SIGLEC16, SIK2, SIM1, SLC16A10, SLC16A7, SLC17A4, SLC1A2, SLC25A15, SLC25A27, SLC25A34, SLC25A45, SLC30A2, SLC30A8, SLC35G1,
SLC38A4, SLC38A5, SLC39A14, SLC39A5, SLC39A8, SLC3A1, SLC41A1, SLC43A1, SLC4A4, SLC7A2, SMPDL3B, SNRPN, SNURF, SORBS2, SOX6, SPAG4, SPIDR, SPX, SRPX, SSR4, SST, ST3GAL3, ST6GALNAC4, STC2, STOX2,
STXBP6, SV2B, SVEP1, SYBU, SYCN, SYNGR1, TBXA2R, TCEA3, TENT5C, TEX11, TF, TFPI2, TGFBR3, TLCD4, TMED6, TMEM131L, TMEM52, TMEM97, TP53INP1, TPCN2, TPST2, TRHDE, TRIM50, TRPV6, TSPAN7,
TTN, TXNL1, USP2, USP9Y, VAV3, VEPH1, VLDLR, WDFY2, WNK2, XBP1, ZBED3, ZBTB16, ZG16, ZMAT1, ZNF503, ZNF704

Study: PMC4791758, GSE16515
